microprocessor complex
Rattus norvegicus, Gene Ontology annotations

A protein complex that binds to heme and to pri-miRNAs, and is required for the formation of a pre-microRNA (pre-miRNA), the initial step of microRNA (miRNA) biogenesis. The complex is composed of the double-stranded-RNA-specific RNase Drosha (also called RNASEN) and the RNA-binding protein DGCR8 (heme-free or heme-bound forms). Within the complex, DGCR8 function as a molecular anchor necessary for the recognition of pri-miRNA at dsRNA-ssRNA junction and directs RNASEN/Drosha to cleave the 3' and 5' strands of a stem-loop to release hairpin-shaped pre-miRNAs.

Identifier: GO:0070877
Parent terms: is a nuclear protein-containing complex; is a ribonuclease III complex
Aspect: cellular component
Evidence codes: IBA biological aspect of ancestor; IEA electronic annotation; ISO sequence orthology

Genes annotated directly (2):
- Dgcr8 (DGCR8 microprocessor complex subunit): part of, IEA; IBA; ISO
- Drosha (drosha ribonuclease III): part of, IBA; IEA; ISO
